bronchiolo-alveolar adenocarcinoma
Homo sapiens, Alliance of Genome Resources disease annotations

A lung adenocarcinoma characterized by a predominantly lepidic pattern and 5 mm or less invasion in greatest dimension.

Identifier: DOID:4926
Synonyms: alveolar adenocarcinoma; alveolar adenocarcinomas; alveolar carcinoma; alveolar carcinomas; Alveolar Cell Carcinoma; bronchioalveolar carcinoma
Parent terms: is a lung adenocarcinoma
Evidence codes: IAGP association of genotype and phenotype; IDA direct assay; IEA electronic annotation; IEP expression pattern; IMP mutant phenotype

Associated genes (8):
- ALX4 (ALX homeobox 4): implicated, IMP PMID:24037716
- CCND1 (cyclin D1): marker, IEP PMID:14674039
- DNMT1 (DNA methyltransferase 1): marker, IEP PMID:19484794
- EGFR (epidermal growth factor receptor): marker, IEP PMID:21419590 | implicated via orthology, IEA based on Egfr (Rno) | implicated, IAGP PMID:15737014
- EGR1 (early growth response 1): marker, IEP PMID:11948124
- GSTP1 (glutathione S-transferase pi 1): implicated, IDA PMID:19484794
- KRAS (KRas proto-oncogene, GTPase): implicated via orthology, IEA based on Kras (Rno)
- TP53 (tumor protein p53): implicated via orthology, IEA based on Tp53 (Rno)
